Organism: Homo sapiens
Source: Enrichr library Rummagene signatures
Set type: gene sets mined from supplementary tables of open-access papers
Resource: https://rummagene.com/

Labelled up (312):
A2M, ABCA8, ABCC3, ABLIM3, ACAN, ACTC1, ADAMTS9, ADARB1, ADCY3, ADGRG2, ADH1A, ADH1B, ADH1C, AFAP1L1, AGTR1, ALDH6A1, ANGPT1, ANGPTL1, ANGPTL4, ANKRD1, ANKRD35, ANLN, AOX1, APCDD1, APOB,
APOBEC3B, APOBEC3D, APOBEC3F, APOBEC3G, APOBEC3H, APOD, ARHGEF19, ARMC8, ARRDC2, ART3, ATOH8, ATP6V0A2, AXIN2, B3GALT2, B3GNT5, BAMBI, BLM, BMP6, C3, C5, CA2, CADM3, CALCOCO2, CAMK2N1, CCDC68,
CCDC69, CCND3, CD24, CD82, CDKN1C, CEBPD, CENPV, CFD, CFHR1, CFHR2, CFLAR, CHST2, CHST7, CIDEC, CKB, CLIC3, CMTM8, CNTN3, COL11A1, COL12A1, COL4A4, COL4A5, COL7A1, COL8A1, COLGALT2,
COMP, CORIN, CPM, CRISPLD2, CRLF1, CSPG4, CTNNB1, CXCL1, CXCL16, CXCL2, CXCL3, DCN, DDAH1, DMPK, DNAJC6, DPT, DSEL, DTL, DUSP1, DUSP23, EDN1, EFHD1, EFNB2, ELN, EMP1,
ENDOD1, ENPP4, EPB41L4B, EPHX1, EVA1C, FAIM, FAM107A, FBLN1, FBLN5, FBN2, FGD4, FGF7, FKBP5, FMO3, FOS, FOXO1, FPR1, FRMD4B, FRZB, FZD4, FZD5, GALNT15, GAS1, GCHFR, GGT5,
GK5, GLUL, GMPR, GPD1L, GPM6B, HAS3, HHIP, HIPK2, HIVEP3, HOPX, HSPA2, HSPB7, ID1, ID3, ID4, IGF1R, IGFBP2, IKZF2, IL1R1, IL27RA, IL7R, IMPA2, INMT, IRAG1, IRS2,
ISM1, ITGA10, ITGBL1, JADE2, KAZALD1, KCNB1, KCNK6, KIAA0040, KIF18A, KIF23, KLF15, KLF5, KLHL29, KNL1, KRT7, LAMA2, LEP, LEPR, LMCD1, LMNB1, LPAR6, LRIG3, LRRN3, MAD2L1, MAOA,
MAOB, MAP3K5, MATN3, MCM10, MCM5, MCM7, MCTP1, MKI67, MME, MMP19, MMP28, MORF4L2, MT1X, MT2A, MYO16, MYO1D, NAV2, NAV3, NEGR1, NFIA, NFKBIA, NID1, NID2, NKAIN2, NOG,
NPAS2, NPR3, NPY2R, NR2F1, NSMF, NXPH3, OLFML2A, OMD, OSBPL5, PCDH9, PCSK5, PDE4D, PDGFD, PDGFRL, PDLIM5, PELO, PER1, PF4, PF4V1, PIK3R1, PLXNA2, PLXND1, PPARG, PPP1R14A, PRELP,
PRICKLE2, PRKAR2B, PROSER2, PRR15, PTGER2, PTGER4, PTGS1, PTGS2, RAB11FIP1, RAMP1, RANGAP1, RASD1, RASL11A, RERG, REV3L, RGCC, RGMA, RGS2, ROR1, RSPO1, S1PR3, SAMD5, SAMHD1, SCNN1A, SCUBE3,
SELENBP1, SELENOP, SFRP1, SH3RF3, SHANK2, SHROOM3, SIX1, SLC26A6, SLC38A4, SLC44A1, SLC46A3, SLPI, SMAD9, SMARCD2, SMOC1, SORBS1, SORT1, SPC25, SPIDR, SPON1, SPRY1, SPRY4, ST6GAL1, STEAP4, STON1,
STON1-GTF2A1L, SUSD2, SVEP1, SYNE1, SYNE2, SYNPO2, SYT15, SYT15B, TASP1, TBC1D8, TENT5B, THBS1, THRB, TIMP4, TM4SF20, TMEM100, TMEM164, TMEM178A, TMEM204, TMTC1, TNFRSF21, TNS3, TRNP1, TSC22D3, TSPAN18,
TTK, UCP2, UGP2, VIT, VMO1, WASF3, WDR1, WFDC1, YPEL2, ZBTB16, ZEB1, ZFP36

Gene list: PMC6344081-elife-40364-supp1.xlsx-2 Days Up 1 5 fold-Symbol
Study: PMC6344081
